Organism: Homo sapiens
Source: miEAA, NPInter mature

microRNAs (17):
- hsa-miR-1228-3p
- hsa-miR-145-3p
- hsa-miR-149-3p
- hsa-miR-302a-3p
- hsa-miR-302b-3p
- hsa-miR-302c-3p
- hsa-miR-302d-3p
- hsa-miR-3130-3p
- hsa-miR-4265
- hsa-miR-4268
- hsa-miR-4296
- hsa-miR-4322
- hsa-miR-500a-3p
- hsa-miR-562
- hsa-miR-593-3p
- hsa-miR-647
- hsa-miR-657

microRNA set: CCDC107
